GO term: mannose metabolic process
Species: Bos taurus
Database: Gene Ontology annotations
Description: The chemical reactions and pathways involving mannose, the aldohexose manno-hexose, the C-2 epimer of glucose. The D-(+)-form is widely distributed in mannans and hemicelluloses and is of major importance in the core oligosaccharide of N-linked oligosaccharides of glycoproteins.
Identifier: GO:0006013
Synonyms: mannose metabolism
Parent terms: is a hexose metabolic process
Child terms with annotated genes: mannose catabolic process (1)
Aspect: biological process
Evidence codes: IBA biological aspect of ancestor; IEA electronic annotation; ISS sequence or structural similarity

Genes annotated directly (2):
- HK1 (hexokinase 1): involved in, ISS
- PMM2 (phosphomannomutase 2): involved in, IBA

Genes annotated directly: involved in, IEA (10):
- MAN2B1 (mannosidase alpha class 2B member 1)
- LOC107132586 (epididymis-specific alpha-mannosidase-like)
- LOC532207 (epididymis-specific alpha-mannosidase-like)
- MAN2A1 (mannosidase alpha class 2A member 1)
- LOC523503 (epididymis-specific alpha-mannosidase)
- MAN2A2 (mannosidase alpha class 2A member 2)
- LOC781835 (epididymis-specific alpha-mannosidase)
- LOC528518 (epididymis-specific alpha-mannosidase-like)
- MAN2C1 (mannosidase alpha class 2C member 1)
- PMM1 (phosphomannomutase 1)

Further genes annotated to more specific terms (1):
MPI
